immunoglobulin alpha deficiency
Homo sapiens, Rat Genome Database disease ontology annotations

A B cell deficiency that is an autosomal recessive disorder that has material basis in mutation in the IgA (CD79 alpha) antigen receptor.

Identifier: DOID:0060025
Synonyms: gamma-A-globulin deficiency; IgA deficiencies; IgA deficiency
Parent terms: is a autosomal recessive disease; is a dysgammaglobulinemia; is a B cell deficiency
Child terms with annotated genes: selective IgA deficiency disease (1); Immunoglobulin A Deficiency 2 (1)
Evidence codes: EXP inferred from experiment; IAGP association of genotype and phenotype

Genes annotated directly (8):
- AHI1 (Abelson helper integration site 1): EXP from CTD PMID:27723758
- CLEC16A (C-type lectin domain containing 16A): EXP from CTD PMID:20694011
- CTLA4 (cytotoxic T-lymphocyte associated protein 4): susceptibility, IAGP PMID:19020530
- HLA-DQB1 (major histocompatibility complex, class II, DQ beta 1): IAGP PMID:10931389; IAGP PMID:22291608
- ICOS (inducible T cell costimulator): susceptibility, IAGP PMID:19020530
- IFIH1 (interferon induced with helicase C domain 1): EXP from CTD PMID:20694011
- LRBA (LPS responsive beige-like anchor protein): IAGP from ClinVar PMID:25741868
- PVT1 (Pvt1 oncogene): EXP from CTD PMID:27723758

Further genes annotated to more specific terms (1):
TNFRSF13B
